regulation of smooth muscle contraction (GO:0006940)
Homo sapiens, miEAA, GO Annotations mature

microRNAs (2):
hsa-miR-145-5p, hsa-miR-143-3p
